# Short REM sleep

Organism: Homo sapiens
Source: Human Phenotype Ontology gene annotations

Genes with this phenotype in their diseases (2):
- PRNP (prion protein (Kanno blood group)): Fatal familial insomnia (ORPHA:466, frequent)
- RAI1 (retinoic acid induced 1): Smith-Magenis syndrome (ORPHA:819, frequent)

Identifier: HP:5200360
Synonyms: Short rapid eye movement sleep
Parent terms: is a Abnormal rapid eye movement sleep; is a Abnormal sleep architecture
